SAP18
Homo sapiens, miEAA, miRTarBase mature

microRNAs (14):
hsa-miR-324-3p, hsa-miR-6798-5p, hsa-miR-7106-5p, hsa-miR-877-5p, hsa-miR-3185, hsa-miR-5197-3p, hsa-miR-766-5p, hsa-miR-567, hsa-miR-324-5p, hsa-miR-484, hsa-miR-34a-3p, hsa-miR-196a-5p, hsa-miR-6825-5p, hsa-miR-4307
